Organism: Homo sapiens
Source: GenCC gene-disease validity submissions

Genes (1):
- PEX10 (peroxisomal biogenesis factor 10): strong (autosomal recessive, Ambry Genetics); definitive (autosomal recessive, Myriad Women's Health); definitive (autosomal recessive, G2P)

Disease: peroxisome biogenesis disorder 6A (Zellweger)
Identifier: MONDO:0013936
